Organism: Homo sapiens
Source: KEA3, ARCHS4.coexp library
Content: genes co-expressed with the kinase across public RNA-seq samples

Co-expressed genes (300):
CYBA, PRKCSH, SETD1B, RAPGEF1, RAB43, RARA, STRN4, TTC7A, TEPSIN, ELF4, PITPNM1, PACS1, ARHGAP27, MARK2, CAPN15, ARHGEF1, LMF2, PGGHG, TMC8, SGSM2, ABR, ARHGAP4, IL4R, FMNL1, MAFK,
NADK, ATP13A1, ZNF316, PSD4, ACADVL, PARVG, MICALL2, SUPT6H, GNAI2, INTS1, AP5B1, CSK, PLEKHM2, MLLT6, HLA-B, TPCN1, PPP1R12C, PKD1P1, KMT2B, PHRF1, ZBTB7B, NUCB1, BAG6, FBRS, GRAMD4,
TAOK2, CHPF2, KHNYN, KDM5C, PLCB2, CANT1, ARFGAP1, PIEZO1, SF1, SLC12A9, CORO1B, WDTC1, TMEM63A, MED15, CTDSP1, MGRN1, PREX1, ULK1, NELFB, PPP1R9B, CYTH1, MGAT4B, CEP170B, TELO2, SH3BP1,
MROH1, MYH9, INO80E, CLCN7, UPF1, PGAP6, MAN2B1, TMEM259, FAM193B, TCIRG1, PKN1, ERF, PARP10, TMC6, HDAC10, SIPA1, TBC1D10B, TLE5, PCNX3, CHMP4B, ARAP1, KCNAB2, NCOR2, SEC16A, SH3BP2,
PBX2, MXD4, RASAL3, CAPN1, ZNF865, DNAJC5, USF2, ZSWIM8, MIB2, KMT2D, GIGYF1, ARRDC1, ARHGEF18, TGFB1, MOGS, NACC1, TRABD, EML3, ENGASE, NFKB2, STAT6, PRR12, PRRC2A, ADGRE5, MAP2K2,
CTDP1, RIN3, RXRA, TBC1D9B, NUMA1, STK11, DGKZ, CCDC88B, BCL9L, REXO1, SBNO2, PXN, SDF4, NPEPL1, SIRPA, TNFRSF1B, ACIN1, GRINA, CHD3, ESRRA, PPP1R18, LRCH4, ARHGAP30, NOP53, WAS,
GRK2, CAMTA2, SLC38A10, CORO1A, PRKCD, LRP10, ABCA7, SRRT, SMAP2, INPPL1, ANXA11, RPS6KA4, AKT1, CARMIL2, HDAC7, ITGB2, ATXN2L, TNFRSF14, LASP1, KLF16, CDC37, MAPK8IP3, UNC93B1, CSNK1G2, TFE3,
ADCY7, SRRM2, EHBP1L1, INF2, GRK6, CLASRP, TAF1C, ANAPC2, MGAT1, PNPLA6, ABHD17A, XAB2, PPP6R1, PPP6R2, TSC2, FBRSL1, SCRIB, XPO6, DUS1L, ISY1-RAB43, MYO9B, TYK2, ARRB2, LDB1, EFHD2,
TUBGCP6, PTPN6, TNK2, DPP7, DCAF15, MED25, DOT1L, NBEAL2, TBC1D2B, SUN2, CNOT3, STK40, NDOR1, RNF44, FURIN, RAB5C, SLC12A7, MYO15B, RHOT2, STK10, PLXNB2, TNIP1, MAP3K11, NEURL4, MEF2D,
RAVER1, GRN, MINK1, CABIN1, BTBD2, SIN3B, SH3BP5L, FLII, ZMIZ2, MVP, SPI1, WDR81, CSNK1D, MKNK2, APOBR, KCNQ1, GNB2, TLN1, VASP, TYMP, PIP5K1C, KLF13, MAN2C1, CYTH4, ARHGAP45,
SBF1, MAPKAPK2, SCAF1, ABCD1, FAM53B, GMIP, DENND4B, U2AF2, GRAMD1A, DHX34, AKAP17A, SNRNP70, DGKQ, CPSF1, TEP1, RAB35, BCL3, ANO9, TNRC18, HLA-A, ARHGEF2, PLCB3, ZDHHC8, SEPTIN9, PTPN23,
DNM2, CLUH, ADAM8, SMG5, ATXN7L3, ARHGEF11, OGFR, ZYX, SYMPK, LGALS9, ATP2A3, RPS6KA1, LENG8, FBXW5, SRCAP, AP5Z1, UNC13D, SART1, AKNA, PFKL, MICAL1, USP19, PTK2B, ELMO3, MYO1F

Kinase: GAK (cyclin G associated kinase)
